# cellular response to interferon-alpha

Organism: Rattus norvegicus
Source: Gene Ontology annotations
Aspect: biological process
Evidence codes: IEA electronic annotation; IEP expression pattern; IMP mutant phenotype; ISO sequence orthology; ISS sequence or structural similarity

Any process that results in a change in state or activity of a cell (in terms of movement, secretion, enzyme production, gene expression, etc.) as a result of an interferon-alpha stimulus. Interferon-alpha is a type I interferon.

Genes annotated directly (9):
- Entpd1 (ectonucleoside triphosphate diphosphohydrolase 1): involved in, IEP PMID:23990338
- Entpd2 (ectonucleoside triphosphate diphosphohydrolase 2): involved in, IEP PMID:23990338
- Gas6 (growth arrest specific 6): involved in, ISS; IEA; ISO
- Ifit1 (interferon-induced protein with tetratricopeptide repeats 1): acts upstream of or within, ISO | involved in, IEA
- Ifit2 (interferon-induced protein with tetratricopeptide repeats 2): acts upstream of or within, ISO | involved in, IEA
- Myc (MYC proto-oncogene, bHLH transcription factor): acts upstream of or within, ISO
- Star (steroidogenic acute regulatory protein): involved in, IMP PMID:19929576
- Tpr (translocated promoter region, nuclear basket protein): involved in, ISS; ISO
- Traf3ip3 (TRAF3 interacting protein 3): acts upstream of or within, ISO

Genes annotated directly: involved in, ISO (8):
Axl Fcar Gata3 Ifnar1 Mnda Oas1a Pde12 Ro60

Identifier: GO:0035457
Synonyms: cellular response to leukocyte interferon; cellular response to lymphoblast interferon; cellular response to lymphoblastoid interferon
Parent terms: is a response to interferon-alpha; is a cellular response to cytokine stimulus
